Organism: Homo sapiens
Source: Harmonizome dataset GEO Signatures of Differentially Expressed Genes for Diseases
Set type: disease perturbation
Association: gene-disease associations by differential expression of gene following disease perturbation
Measurement: gene expression by microarray

Increased expression (300):
IFRD1, NFKBIZ, CELA3B, TNF, PELI1, TNFAIP3, KLF6, IFIH1, EHD1, PPP1R15A, DUSP10, MMP13, DNAJB4, GADD45B, CREB3L2, NFKBIA, CCL13, METRNL, ARL4C, RGS1, CCL3L3, RSAD2, CORO2A, CLEC4D, IRF4,
C11orf71, COX4I2, CITED2, MDM2, TIPARP, PLEK, FBXW11, EXTL2, NLRP3, GLIPR1, UBE2F, GOLPH3, SERTAD2, CCL4, HILPDA, MYL12B, FTH1, FEM1B, ETF1, IFNB1, RABGEF1, M6PR, CXCL3, CLIC4, C9orf72,
RCAN1, PTCH1, APOBR, PLAUR, ABCC6, VIM, LMNB1, CLEC4E, NOP53, RNF149, ACOD1, FXN, IL17RA, EIF4E2, PPP2CA, ETS2, ADSS2, RBPJL, MAPK8, ATF4, CXCL10, HMX2, JDP2, FZD6, TMEM45B,
PCNA, EXOC4, ERRFI1, KRT20, OSGIN2, C21orf91, NFKBIB, MYL2, MID1IP1, BCL2L2, OASL, RAP1B, PLIN5, PTPRC, HSPA5, EEF2, REG4, HIPK1, CD274, GEM, IGSF6, ATF3, REL, EIF4A1, PLK2,
MCCC1, GRAMD2B, ZNF703, IK, ANXA7, SKIL, BCL10, NOC3L, GHITM, NOCT, SERP1, SPRED2, CCNL1, ANXA1, USP11, RNF214, RNF19B, PRKD2, JMJD1C, MICU1, SOCS3, FADD, PDE8A, ZFAND5, BASP1,
NEDD4L, PFN3, RAB12, USP16, GLI1, TNFSF14, CD44, NPC2, TREX1, TEX19, TBC1D22A, ATP6V0B, U2SURP, CLN5, ARID5A, NCAPH2, ZFAND6, ANKRD33, KCNE4, PRDX6, PICALM, TLE1, PCDH7, ANXA5, SLC9D1,
CTSA, RRAGA, RBM7, SAP30, STK3, SYNGR4, OPA3, UBE2N, MAL, TCAP, DNER, PWP1, FGF2, ZWINT, MCL1, HCCS, PHLDA1, EGFR, HDAC9, DLGAP4, NGF, GPN2, STIP1, DKK2, PHLPP1,
SELENOV, RFXANK, TUBB6, ALS2CL, SYCN, ASAH2, FAM133B, CLTC, TUBA1C, NAA80, YWHAZ, RARS1, CSDE1, AQP1, SGMS1, CDKN1A, SWAP70, ARF1, CCK, RPL9, BHLHE40, PLIN2, MRPL4, MPI, MAML1,
ARPC5, PARD6A, SAT1, NABP1, PABPC1, RPL27A, SLC3A2, GPBP1, MKLN1, SDSL, SDCBP, SYK, GNA13, GPAT4, KIF2A, SH3BGRL2, CCRL2, ORC1, PCBP1, STAB2, DSCAM, RTN4, CLN8, POLE3, IFT172,
NOP10, SEPTIN2, LYNX1, MAD1L1, WFDC5, MORF4L2, PARD6G, RPS3, CRYBA2, GANC, SAV1, TMCO4, ASPA, ALPK2, SOX9, HAVCR2, RUVBL2, TRAF1, MECOM, LRRC8C, EIF6, UGCG, PTGES, GLCE, MS4A7,
PLA2G6, IPO5, C1orf35, MAPKAP1, TLN1, GCNT2, RPS12, MAFF, CLCN5, NUP50, CMTM8, MAPKAPK2, JUND, TNFAIP2, PTP4A1, CAB39L, IMPG1, PITX1, CCR9, SATB2, KRT32, TSC22D1, PDLIM1, IFIT1B, CHKA,
IL10, KLF9, KLRG1, OGG1, INSL6, UBA1, ATP6V1A, SLC25A5, CD14, LANCL2, RBMS2, AMN, RNH1, IMMP2L, HMGCR, ATP6AP2, OAZ1, CR2, ANGPT2, CAND1, MXD3, CCL5, IRF1, TSSK6, IL1R2

Decreased expression (300):
ANAPC16, HFE, RPA1, ATG4B, ZNF638, BUD13, EZH1, ZNF778, TDP2, GTF3C4, ZSWIM1, URM1, AKAP8L, EFTUD2, CSTF1, TPRKB, MRPL44, ZNF764, SLF2, METTL17, TOE1, ZNF24, NLK, PDIK1L, OGT,
CZIB, PITHD1, PPP4R3B, ENTREP3, PUS1, CD2BP2, FBXO21, PHF23, INTS5, GABARAP, FIZ1, DICER1, PRKD3, TRPC4AP, RPS24, RPRD1B, ID1, DHX8, SCFD1, UTP25, APH1A, SRR, C19orf25, KLHDC3, ZNF280D,
ZNF665, TMUB2, ZKSCAN3, DNAJC11, KLHL26, TBC1D20, SCAF4, KTI12, MEPCE, ARMC10, PLAA, CBR4, ACVR1B, PEX11A, SUCLG1, TAFAZZIN, ZNF574, PPP2R3C, SPSB2, JKAMP, PAPOLG, DUSP12, STING1, UQCC4, SRRT,
ASPSCR1, TMEM268, ZNF260, SNRNP48, PHIP, LETM1, ZMIZ2, MIS12, MED30, BRD8, MTF2, ATP5F1C, FIBP, DPH5, POLRMT, ZNF565, MBIP, DENND10, SERTAD3, PSME3IP1, ANAPC7, RIT1, TEF, MRPL50, RGS3,
SHPRH, RNF220, C2orf42, ABT1, ARHGEF7, POLR2M, ACTR6, FASTKD5, NRF1, LACTB2, CASP8, MBP, DNAJC18, POU2F2, SEC61A2, CSNK2A1, PKDCC, CREBZF, CMKLR1, USP39, C12orf57, DTWD1, PPP2R2D, UBTD1, NAA40,
MPEG1, GNPDA1, AP3M2, CNOT4, MRPL35, MRPL15, SLC39A9, SRSF2, C9orf40, ZNRD2, IER3IP1, TOMM70, DDX42, MRPL36, ACADVL, POLR2F, SEC23IP, ATP6AP1, ALG12, CASP7, MIGA2, NAA30, IRF3, IREB2, NUDT22,
SHKBP1, LRRC14, SPCS1, CC2D1A, CHORDC1, LTAP1, SPSB3, LAT, UBFD1, THYN1, POLDIP2, KIF1C, TNRC6A, PEX12, RRP36, KEAP1, MYL6, ZFTRAF1, WDR82, MLST8, ZSCAN21, ALG2, POP7, FAM120B, CTNS,
SNX11, KIN, TMCO6, ABCF1, SERF2, RAD9B, TEX261, C3AR1, WDR5, TRMT10B, MLH3, RNF166, SPPL3, LETMD1, MRPL9, HLTF, PRP4K, CEP19, TSC1, MRPS14, DNAJC19, OVCA2, CHRNG, NEURL4, GTF3C6,
ENO3, NXT1, MDP1, TMEM14C, MFAP3, EAPP, FKBPL, TRIM11, RNF167, CDC34, IL16, SNRPD3, GET4, CIAO2B, RAB13, DYNLT1, SLC25A19, VPS33B, LTO1, AMMECR1L, MRPL1, CDK7, RABIF, MTG1, RWDD1,
ABCF3, RXYLT1, HMGCL, STX17, CRAMP1, HYOU1, CCNC, MRPS7, CYTH3, ATP2A2, PRPF3, INPP4A, SNIP1, CHPF2, LUC7L3, NUP42, COG4, SNRK, NKAPL, ZNF623, ODF2L, DHODH, DDB2, TXNIP, YTHDF2,
KIAA1191, TRAPPC3, SDR42E1, RPS17, RBM6, RAB3IL1, TP63, KMT5B, SLC4A1AP, STARD10, PURA, TUBGCP3, ICMT, UEVLD, MOB4, ZNF830, MRPS2, ORC4, MED9, TLE3, NFYC, HHEX, ATF6B, MLLT11, ASH1L,
RNF41, TAF10, TGDS, BET1L, AMD1, PPP1R8, RNF8, ING4, CARNS1, KDM4C, HNRNPA2B1, TMEM234, BEST2, MIF4GD, UNC93B1, DOK4, CRK, DOLK, NFE2L2, TIMM29, CAMLG, TRMT2A, MIOS, NDUFS4, PEX13

Gene set: Infection by Yersinia enterocolitica_macrophage_GSE2973
Study: GSE2973
Link: http://www.ncbi.nlm.nih.gov/geo/query/acc.cgi?acc=GSE2973
